Organism: Homo sapiens
Source: ChEA3 tissue library, ovary
Content: genes co-expressed with the factor in samples of this tissue

Co-expressed genes (300):
ZNF135, RP11-420J11.1, RP11-486G15.1, AC002543.2, MPIG6B, PTPN2P1, AC090453.1, GLULP4, OR4A45P, RP11-561N12.8, PRELID1P2, IGLV3-32, EEF1GP6, RP11-452D2.1, JKAMPP1, MTND6P18, RP11-54I5.1, RP3-467N11.2, AF196972.4, ACSM6, RP11-667K14.8, RP11-831F12.3, KCTD9P2, POM121L10P, CLEC4D,
EIF4BP9, RP11-537I16.2, YBX2P1, PNKDP1, KCNA1, AL772307.1, KCNJ15, RP3-323K23.3, INTS6P1, RP11-123J14.4, ZDHHC8BP, NPM1P38, ZNF969P, OR10V3P, CTB-162E12.1, AC018804.6, RPS10P16, LIPF, SFTPA2, RP5-875O13.7, RP11-347C18.4, THAP12P7, RP11-468E2.6, RP11-713C19.2, AC092610.12,
GS1-164F24.1, RP11-248J23.7, ADAT1, CTB-75G16.1, BDKRB2, LRRC43, OR10J6P, HFE, TAS2R6P, PPIAP7, ZNF671, BTBD3, DND1, MYL3, DPY19L1P2, ZBTB7A, PMS2P11, YPEL5P2, GJA9, RP4-559A3.7, RP11-47G11.2, AC005752.10, PKDREJ, GPR79P, RP4-591B8.2,
DNAJC28, RPL15P3, OTOR, ASS1P2, RBPJL, RP11-1094M14.7, CSNK1E, CMAHP, SIGLEC18P, RPL7P12, RP11-267M23.6, RP11-12A20.10, RPL21P44, CTC-287O8.1, USP17L8, KRT8P49, MAGEA8, RP11-10L12.2, RP1-102G20.2, ASPA, TPM3P6, EIF4EP3, ZXDC, IL17A, GAL3ST2,
UNGP1, CD209, ZIM3, GAPDHP62, TCP10L2, BAG4, ALG1L15P, KRT18P29, JAK2, RP11-204C16.4, RP11-325P15.1, FCHSD2, DDX59, SERBP1P1, RP11-288H12.3, RP3-370M22.8, RP1-241P17.4, RP11-153M7.1, RP11-616K22.1, PRSS46P, RP11-75L1.2, RP5-827A12.2, RPL23AP23, MIER2, MMEL1,
FDCSP, UGT8, RP9, ILF2P1, OPN1MW2, HSP90AB2P, RP11-34P1.1, OPN1LW, SCIMP, DNM1P34, CCDC140, EMSY, ZNF500, SAMD12, ZNF713, CIRSR, RAB40A, RP11-193H5.7, DYNC1I2P1, RP11-231N9.1, TCP11L1, HEATR4, ACTG1P10, ACTR3C, RP11-74D7.1,
RPL7AP8, CRY2, RPL36AP21, C2orf15, FAUP1, GBP6, MRPS17P1, RRN3P3, GBGT1, REP15, ROBO2, SIGLEC10, AOC4P, BMP2KL, OR14A16, FTOP1, AL023875.1, PCDHGA8, PPP1R12B, DOP1B, KCNJ14, CTRC, FBXO36, RP11-613C6.4, MTMR12,
FUZ, SLC71A3P, RP11-51O6.1, ASB9P1, RP1-128M12.3, RP11-241J12.3, DLEU7, RP11-112J1.1, FES, CRYBB2P1, SPATA31G1, COL16A1, ASIC2, RNF180, CPEB4, INSYN1, MS4A7, PRSS27, TVP23CP1, DNAJC19P9, CHD9, SLC14A1, DMC1, OR7E2P, ZNF767P,
AC069063.2, SPAG6, AC011530.4, CD3E, CTF1, MDM4, ZNF112, IFNAR2, SNX19, ZNF483, VPS41, RAB17, RP11-259P15.4, WWP1, SEZ6L, AC129778.2, ZFP91-CNTF, RP11-810F22.1, ZNF550, HLA-F, PCDHB17P, PTTG2, RP11-557J10.3, RP11-834C11.7, TRA2A,
DSG4, NBPF15, RGL4, BTBD19, CFAP92, SLC52A1, SLC4A1, RTBDN, ADAMTS14, UPP2, CDC42BPG, CUL9, CCDC174, CCDC61, MTND3P12, FTO, GPR37L1, ADAMTS7P4, SHE, TRBV24-1, MTND6P32, ZFAT, SRMP2, BEND4, HIGD1AP9,
ITPRIPL1, RP5-928E24.4, RAC1P5, GPATCH2L, YLPM1, RP11-108M12.2, AJ239321.3, LYPLA2P3, SCD5, TEX21P, RP11-284B18.3, KDM2A, TRAV24, RP11-109M19.4, RP11-298A10.1, RP11-525E9.1, RP11-260A9.1, SHC4, TUT7, UBE2L2, PTPN18, ACVR1, ALG1L12P, RP11-707O23.5, ZNF442,
MYBPC2, ABR, OR7E13P, RFX3, C2orf92, RP11-1H15.1, CTD-2555K7.3, ANKRD19P, RP11-478C6.2, RP11-39E3.5, AC019185.2, ZFP82, AC133965.1, SPIN2A, ADAM20P1, RP11-397P13.6, KLHL32, CCDC186, TNFRSF8, DCAF5, MYO15B, MR1, RP11-597A11.4, MAPKBP1, TMEM156

Transcription factor: HMBOX1 (homeobox containing 1)
